Organism: Homo sapiens
Source: Harmonizome dataset HMDB Metabolites of Enzymes
Set type: metabolite
Association: protein-metabolite associations by manual literature curation
Measurement: association by literature curation

Genes (7):
- EHHADH (enoyl-CoA hydratase and 3-hydroxyacyl CoA dehydrogenase)
- ACADS (acyl-CoA dehydrogenase short chain)
- ACADSB (acyl-CoA dehydrogenase short/branched chain)
- ACAD8 (acyl-CoA dehydrogenase family member 8)
- HADHA (hydroxyacyl-CoA dehydrogenase trifunctional multienzyme complex subunit alpha)
- ECHS1 (enoyl-CoA hydratase, short chain 1)
- ACADM (acyl-CoA dehydrogenase medium chain)

Gene set: Methacrylyl-CoA
An acyl-CoA that results from the formal condensation of the thiol group of coenzyme A with the carboxy group of methacrylic acid. (Chemical Entities of Biological Interest Ontology, CHEBI_27754)
Link: http://www.hmdb.ca/metabolites/HMDB01011
